Gene set: SLTM
Species: Homo sapiens
Database: Harmonizome dataset Pathway Commons Protein-Protein Interactions
Description: SAFB-like, transcription modulator.  (NCBI Entrez Gene Database, 79811)
Link: http://www.ncbi.nlm.nih.gov/gene/79811
Set type: interacting protein
Association: protein-protein associations from low-throughput or high-throughput protein-protein interaction data
Measurement: association by data aggregation

Genes (460):
MRPS35, POLR1G, SNRPC, SLC25A3, MRPS2, KPNA2, DAZAP1, SNRPB2, MCM5, XRCC6, IMP3, SNRPD2, PHF5A, SNRNP70, RPS11, U2SURP, CCT7, LARP4, DDX5, EXOSC5, SLIRP, SNRNP200, ATP5PB, SRPRA, DRG1,
SNRPE, SNRPA1, POLR2C, RTCA, RPL10, SERBP1, EIF3E, SFPQ, NPM1, RPL21, H1-5, UBA52, DHX16, DDX1, NAT10, DDX17, EIF3G, FAM120A, MICU1, DDX54, PRPF3, ATP5PD, SGPL1, DDX21, RBM42,
CPSF1, ZCCHC3, POLR2I, RPS15, NIPSNAP1, LYAR, STRAP, HNRNPH1, DHX9, HNRNPR, RBM15, SRSF6, EEF1B2, MRPS9, CPSF7, HARS2, DKC1, CPSF2, SYNE1, SNRPD3, RBM39, KARS1, USP39, HADHB, SRPRB,
GTF3C5, TAF15, RPL8, DDX50, RPLP2, EEF1G, DNAJC9, NUCLEOLIN, POLR2E, EED, AIMP1, MTFMT, TERF2, ASPH, PABPN1, MRPL48, RPL36, NOC4L, SNU13, TOX4, GNL2, SRSF1, RPL26L1, TOP1, EIF3L,
RPS24, UTP14A, ATP5F1A, PRPF4, HNRNPAB, HSPA9, ZFP91, TUFM, GRWD1, GTF2I, TUBB, KPNB1, PRPF8, HEXIM1, BCLAF1, PLRG1, SF3B2, RPS3, HSPA8, RPS26, SRSF3, CHEK1, PKP3, SSR4, TRMT6,
EFTUD2, RPS23, EIF3F, RPS15A, MARS1, RSL1D1, NAP1L1, HNRNPA1, RPS27, FMR1, MRPL9, FUS, AKAP8, G3BP2, SRSF2, LARP1, NOC2L, H4C6, IARS1, POLR2B, PTBP1, EIF2S3, CCDC86, POLR1C, AIFM1,
MOGS, ZNF326, TARS2, MICU2, IGF2BP3, RPL35, RPL6, RPS8, NOP14, HNRNPA3, CTCF, LARS1, LAMA5, PRKDC, RPL24, CHCHD1, EIF3A, RPS28, RPS10, CIRBP, KHDRBS1, RBBP4, PRMT1, AGBL1, GTPBP10,
RPL31, GTF3C2, SRP14, SIRT7, TMEM109, MRPS12, MRPS27, RPS7, THRAP3, CDC42, NELL1, MCM3, EIF3H, SF3B5, MRPS17, RPS9, HNRNPD, MRPL15, SNRPD1, MRPL41, PABPC1, PPP1CA, EIF2S1, ZFR, SLC3A2,
USP10, DDRGK1, RARS1, HPSE, CPSF6, RPL7, UFL1, EIF3I, DPY30, ZC3HAV1, PPP1R10, RPL23A, MRPL12, HNRNPDL, DDOST, SF3B3, PUM3, ZNF787, RPL26, PLCD3, YBX3, RPL15, ALYREF, PTCD3, EIF3C,
FBL, RBM3, HDLBP, XRN2, MAGT1, DDX47, RPL23, PLK1, CCT8, RRS1, YBX1, RPS4X, NELFE, MTREX, SUZ12, NCAPD3, HADHA, SF3B4, MRPS16, RPS18, SLC1A3, SOX15, CKAP4, RPL7A, KCTD12,
CAVIN1, DDX27, RPS13, CALM1, IFI16, EIF4B, TCP1, ELAVL1, EIF3M, SND1, CPT1A, RPS12, SLC27A2, RBM14, EIF3D, PNPLA6, RPL32, RPS14, EEF1D, CDK2AP1, RBM19, FXR1, IMPDH2, FGFBP1, PNO1,
EXOSC4, CCT5, SRSF7, ESYT1, MRPS18B, GTF3C4, CCT3, NOLC1, CSTF3, DDX28, EMG1, BMS1, PES1, PRRC2C, HNRNPU, C1QBP, RPN1, FIP1L1, CDC5L, GEMIN5, EIF3K, HACD3, ZC3H11A, CCT2, NONO,
GNL3, FUBP1, ZC3H4, MRPS26, BCAS2, HNRNPF, ILF2, EPB41L1, UTP23, ATP5F1D, NRF1, DHX15, HSD17B4, MYBBP1A, NSUN2, CAPRIN1, RPS6, RPS17, EWSR1, RPS2, CAVIN3, SRSF11, NAA38, THBS1, DARS1,
MRPS7, RRP12, SUMO2, KHSRP, ATP5F1C, NARS1, PLEC, DDX56, EIF4G1, GPATCH4, CHLSN, ZC3H15, POLR2A, HNRNPC, HNRNPM, HNRNPUL2, IGF2BP2, NOP9, RPSA, TRMT112, CSDE1, IQGAP1, TARDBP, UBC, MRPS14,
RPS3A, EIF4H, NOP16, MTDH, H1-10, GTF3C1, RTRAF, NOA1, PRPF6, EIF3B, HNRNPL, PUS1, RPLP1, CCT6A, MRPS34, MRPS15, AIMP2, RPL27A, SART1, NOP56, LRRC59, RPL4, FUBP3, SRP9, POLR1A,
ILF3, PCBP1, H1-1, QARS, RPL38, TRIM28, DDX6, CCAR1, MRPS23, PRPF19, RBMX, MRPS28, POLD1, RBM26, MRM1, NOP53, MARK2, DAP3, POLRMT, CNP, NUDT21, EXOSC6, USP7, ESYT2, SF3B1,
UTP3, RPL18, MPHOSPH10, TSR1, RTCB, POP1, SDAD1, ME2, MRPS31, FASTKD2, PTRH2, PUF60, RPL17, ACOT9, BMI1, RBM17, NOM1, TFB2M, MATR3, RPL5, RPL27, DNAJC19, TRMT61A, PYCR3, DHCR24,
RPS25, FAR1, AKAP1, CCT4, TJP1, DDX23, HNRNPK, EPRS1, RPS29, TSLIG3B, TUBA4A, BYSL, DDX18, SREK1, DDX3X, ESF1, HNRNPA2B1, HNRNPA0, SYNCRIP, ANXA2, TIAL1, HSPA1B, ATAD3A, RPL3, RPL19,
RPL22, NOC3L, MRPL18, U2AF2, MRPL40, TECR, G3BP1, HP1BP3, DNAJC13, LRPPRC
